# PD090952

Organism: Homo sapiens
Source: Probes & Drugs

Targets (4):
- DRD1 (dopamine receptor D1): biochemical pActivity 5.34
- DRD2 (dopamine receptor D2): cellular pActivity 5.26
- DRD3 (dopamine receptor D3): cellular pActivity 6.85
- DRD4 (dopamine receptor D4): cellular pActivity 6.17
